Organism: Homo sapiens
Source: DSigDB
Evidence: PubChem bioassay activity

Targets (9):
- HBB (hemoglobin subunit beta): Potency 0.3162 uM; Potency 1.5849 uM; Potency 1.99526 uM; Potency 2.5119 uM
- NFE2L2 (NFE2 like bZIP transcription factor 2): Ratio Potency (uM) 7.52192 uM; Potency 8.412 uM; Ratio Potency (uM) 10.1914 uM; Potency 27.306 uM
- ATAD5 (ATPase family AAA domain containing 5): Potency 0.2059 uM
- IDH1 (isocitrate dehydrogenase (NADP(+)) 1): Potency 4.1095 uM
- STK33 (serine/threonine kinase 33)
- TNFRSF10B (TNF receptor superfamily member 10b)
- ABCB1 (ATP binding cassette subfamily B member 1)
- JAK2 (Janus kinase 2)
- AHR (aryl hydrocarbon receptor): AhR Potency (uM) 22.5529 uM; Potency 27.1395 uM

Compound: azathioprine
